Cdv3
Mus musculus, miEAA, NPInter mature

microRNAs (10):
- mmu-miR-199b-3p
- mmu-miR-710
- mmu-miR-96-5p
- mmu-miR-452-3p
- mmu-miR-199a-3p
- mmu-miR-182-5p
- mmu-miR-20b-3p
- mmu-miR-29b-1-5p
- mmu-miR-759
- mmu-miR-541-5p
